TRIM38
Homo sapiens, miEAA, miRTarBase mature

microRNAs (33):
- hsa-miR-124-3p
- hsa-miR-129-5p
- hsa-miR-1304-5p
- hsa-miR-1827
- hsa-miR-21-5p
- hsa-miR-29b-2-5p
- hsa-miR-3194-3p
- hsa-miR-323a-5p
- hsa-miR-34b-3p
- hsa-miR-3672
- hsa-miR-3686
- hsa-miR-3913-3p
- hsa-miR-431-5p
- hsa-miR-448
- hsa-miR-4524a-3p
- hsa-miR-4633-3p
- hsa-miR-4705
- hsa-miR-4775
- hsa-miR-489-3p
- hsa-miR-502-5p
- hsa-miR-5691
- hsa-miR-586
- hsa-miR-600
- hsa-miR-6077
- hsa-miR-6079
- hsa-miR-624-3p
- hsa-miR-6500-5p
- hsa-miR-6765-5p
- hsa-miR-6805-3p
- hsa-miR-6864-3p
- hsa-miR-6874-5p
- hsa-miR-8055
- hsa-miR-876-3p
